Organism: Schizosaccharomyces pombe
Source: PomBase single-locus phenotype annotations

Genes whose perturbation gives this phenotype (2):
- met16 (phosphoadenylyl-sulfate reductase (thioredoxin)): met16delta (deletion, cell growth assay) PMID:24118096
- trx1 (thioredoxin Trx1): trx1delta (deletion, cell growth assay) PMID:18758731

Phenotype: growth auxotrophic for sulfur-containing amino acid
Auxotrophy in which a cell is unable to synthesize sulfur-containing amino acids, and therefore requires one or more sulfur-containing amino acids (e.g. cysteine or methionine) in the medium for vegetative cell growth.
Identifier: FYPO:0003355
Synonyms: growth auxotrophic for sulfur-containing amino acid during vegetative growth; growth auxotrophic for sulphur-containing amino acid; sulfur-containing amino acid auxotrophy
Parent terms: is a auxotrophy
